aminodeoxychorismate synthase activity
Schizosaccharomyces pombe, Gene Ontology annotations

Catalysis of the reaction: L-glutamine + chorismate = 4-amino-4-deoxychorismate + L-glutamate. It is composed of two enzymatic activities (which may be present on one or two polypeptides); the first is a glutaminase which yields ammonia from glutamine, releasing glutamate. The ammonia is used by the second activity which catalyzes the amination of chorismate to form 4-amino-4-deoxychorismate.

Identifier: GO:0046820
Synonyms: 4-amino-4-deoxychorismate synthase activity
Parent terms: is a transaminase activity
Aspect: molecular function
Evidence codes: IBA biological aspect of ancestor; IEA electronic annotation

Genes annotated directly (1):
- abz1 (para-aminobenzoate synthase): enables, IEA; IBA
